Organism: Mus musculus
Source: DoRothEA, low-confidence levels D and E
Confidence scale: A (highest, curated) to E (lowest, predicted from motifs or co-expression)

Confidence E, positive mode of regulation (887):
B4galt1 Il13ra1 Sirpb1c Arhgef15 Afap1 Cnn3 Tesk1 Prxl2b Hdac7 Zfp987 Dact1 Tagln2 Kcnn1 Sdhaf1 Nr2e1 Gli2 Itgav Csgalnact2 Loxhd1 Mat1a Adgrg3 Serpinb9h Jun Krt24 Mlxipl
Yap1 Camk2n1 Myoz1 Gpr162 Cmip Ppme1 Akap10 Tshz2 Kcnt2 Serpine2 Tmc6 Marchf9 Nlgn2 Cnrip1 Ndrg4 Edar Itgb2 Tspan3 Trim34a Pcsk5 Arr3 Col4a1 Col4a2 Trpm4 Vmp1
Tbc1d1 Srgap1 Ncam2 Gal3st2b Zfp989 Zfpm2 Ifi214 Il33 Sim2 Fbxw9 Snx6 Antxr1 Cd200 Slc41a2 Crtc3 Dclk1 Esd Lrrc32 Msln Ptpn14 Zfp947 P3h1 Cttnbp2nl Sinhcaf Rbm45
Slc22a15 Khsrp Acsl5 Zfp612 Nmt1 Pxdc1 Utp4 Prr5 Slc36a4 Klhl29 Rgs17 Slc7a1 Gna14 Nsrp1 Tead4 Tbc1d16 Tmem216 Pknox2 Hint2 Tram1 Depp1 Akt3 Gal3st2c Pitpnb Lurap1l
Tomm20l Pard3b Tmem120a Khdrbs3 Zbtb7c Kiz Bach1 Lrtm2 Plcd3 Cxxc5 Zfp428 Plekhg5 Lox Ltbp1 Grip2 Tut4 Adamts4 Slc46a2 Acot10 Samd4b Chd3 Gast Sri Ppp1r18 Zbtb38
Adam9 Chsy3 Tspear Rdh10 Lrch2 Mzf1 Tmem165 Tspan11 Rhobtb1 Pdgfrb Gata2 Itgb3 Drc11 Acsl6 Csf1 Nod1 Soat1 Ifitm6 Catsperz Poglut2 Lypd6 Krt15 Prn Tcf4 Lpcat1
Lyl1 Rai14 Slc16a4 Klhl10 Birc3 Tle3 Plec Arhgap33 Zfp942 Adamts9 Cblb Ptbp3 Pcsk1 Hif1a Sirpb1b Sulf2 Tmem39a Tnk2 Srsf12 Ifi213 Prps1l3 Rad23a Adamts3 Prps1 Fignl1
Chic2 Sirpb1a Rhpn2 Abl2 Zfp36l1 Ifitm2 Tnni2 Nudcd1 Cd59b Slc16a7 Stmn1 Runx1 Mnx1 4930523C07Rik Gyg1 Prps2 Anxa11 Clmp Itgb8 Arfgap3 Wwtr1 Kirrel1 Krt5 Tbc1d24 Uba7
Auts2 Zfp579 Errfi1 Serpinb9d Abr Shroom4 Gpc4 Chsy1 Cpne8 Dcakd Med17 Tbc1d30 Tubgcp6 Rab11fip5 Gabrd Septin9 Acot9 S1pr3 Arrdc1 Nrp1 Csnk1e Samd4 Bclaf3 Trabd Rap2c
Dpysl2 Vcan Dock6 Lxn Rasl12 Pkp3 Sdcbp Camsap2 Tmed7 Rnf183 Prkaca Serpinb9c Tm7sf3 Pnpla2 Oxld1 Grik3 Lekr1 Atg4b Heyl Asap1 Pnpla1 Erfe Rabggtb Gata1 Kctd10
Plscr1 Atf1 Uimc1 Cmss1 S1pr1 Tnfaip1 Map2k6 Dcbld2 Tgfbr3 Slc6a19 Mri1 Igfbp4 Tm4sf1 Zfp839 Fads3 Qrich1 Espnl Srgap2 Actn1 Adgrf5 Fam174c Tnfrsf11b Ankrd16 Arhgap42 Il1r1
Vill Pygl Clic4 Slc28a3 Zfp946 Pxdn Ptpn2 Actg1 Pnrc1 Gemin7 Esr2 Steap2 Ikbip Zfp979 Ring1 Zfp995 Zbtb39 Ston2 Strn4 Layn Zfp326 Ptgfr Cnksr3 Dpysl3 Gja6
Sh3rf1 Wipf1 Poglut3 Pgm2l1 Slc33a2 Alpk1 Acss3 Flywch1 Ptx3 Cars1 Aebp1 Atf6 Ppp3ca Noc2l Tdrp Abi2 Arhgap27 Prr16 Vim Mcub Ptgs2 Phc2 Kiss1r Cfap97 Cdc20b
Dimt1 Ntf3 Atp1a3 Pdzd4 Phldb1 Sox4 Kif13b Slc30a7 Lrsam1 Trim9 Rrbp1 Ctsz Lpp Sbno1 Slc9c1 Erp44 Siglece Plppr1 Slc2a13 Rasa4 Slc39a14 Ldlrad3 Il6st Hnrnpa0 Ephb6
Egln3 Sec24d Dapk3 Gprc5c Kdm2a Xpr1 Six4 Mmp17 Fndc3a Setd5 Loxl2 Eftud2 Il10rb Hsp90b1 Ncoa7 Lgals8 Creb3l2 Pgghg Fmod Ins1 Nup58 Slc52a3 Itga7 Dtx3 Mdfic
Acbd4 Pdia2 Lpar1 Pappa Eif1b Ackr1 Ccdc136 Kctd17 Ano6 Txlng Etfbl Esyt2 Irf4 Morf4l2 Arhgef10l Plxnb1 Lrrk1 Mtch1 Nr4a1 Bicd1 Zc3h4 Kcnc1 Medag Klf10 Prnd
Or6p1 Cyria Myo15a Sez6l Hdx Klf13 Sel1l3 Aldh18a1 Rnf114 Hspa5 Cyp1b1 Ptma Ppm1l Svep1 St6galnac3 Zfp978 Zfp760 Slc43a3 Kcnh8 Litaf Cbs Slc6a18 Cep83 Morc4 Casp7
Mrpl21 Rab3il1 Cpxm1 Man1a Plaur Slc25a30 Rassf8 Pcdhga7 Irf7 Ntm Dazap1 Zfp994 Ube2d3 Dgkh Ssbp4 Sdk2 Atp13a3 Paqr4 Cntfr Wwc2 Aldh1a3 Msn Unc45a Plod2 Rbms3
Tmem150a Eva1c Bicc1 Pnpo Ets1 Fcho1 Dtnbp1 Sipa1l2 Retn Irf1 Steap4 Fkbp10 Slc29a1 Wls Cp Glipr1 Sgtb Adgrg1 Nnmt Cd93 Ror2 Dhx32 Btg3 Artn Vipr1
Stard13 Lrrc26 Mzt2 Thbs2 Chmp4b Prpf40b Fndc3b Ptpn12 Fgf2 Sco2 Smim3 Bex3 Pip4k2a Crat Trps1 Bace2 Ece1 Stom Zfp65 Rnf123 Washc1 Fstl3 Lhfpl2 Pdgfra Ddx21
Eif4g3 Snx9 Zfp943 Klhl5 Hmga1 Pou3f3 D630003M21Rik Cald1 Zfp820 Pwp1 Shc1 Mis12 Epb41l2 Ptk2b Zfp534 Cgnl1 Crispld2 Dpy19l1 Hnrnph1 Kdm5b Rhoq Zfp945 Rasa3 Bcat1 Tpm4
Chi3l1 Park7 Ugdh Cd59a Hexim2 Col18a1 Atp11c Hspa13 Ybx2 Cdk10 Neu4 Tead2 Trim2 Alox12 Dynlt3 Rnf225 Timp1 Inka1 Trim34b Nsmf Gnal Zfand3 Dhrs3 Ampd2 Nkapd1
C1s1 Slc45a1 Cxcr4 Serpinb9 Il21r Prrx1 Ptgir Ckm Stat5b Il17c Fgfrl1 Thap11 Abhd13 Irak3 Ube2f Ccl22 Tcea2 Osmr Asrgl1 Ggt1 Zfp988 Tspan32 Meis3 Rarres1 L3mbtl3
Zfp985 Gng12 Mamld1 Pxk Akap8 Icam2 Tshz3 Ell2 Sulf1 Fabp7 Trim39 Tgm5 Ncoa5 Neil1 Plscr2 Sntb2 Cdk14 Pros1 Rubcnl Fam216a Kazn Pdpn Begain Prdx1 Hoxc8
Sarm1 Smad3 Akap12 Suclg1 C1rb Lancl3 Pde3a Zfp986 Cbx7 Ifitm1 Tfcp2l1 Hspbp1 Dennd5a Senp3 Inhba Fmnl2 Chst15 Chst1 Smc5 Stat3 Kdelr2 Kif1a Efemp1 Obsl1 Itga5
Ins2 Zfp993 Tmod1 Slc25a32 Pcdhgb6 Zc3hav1l Prrx2 Tmem200a Gpr4 Tfpi Rab29 Hsbp1l1 Slc16a1 Ccdc137 Cul7 Hmg20b Msx1 Thbs1 Rpl12 Ttf2 Zfp410 Cln6 Rad51d Dram1 Ctdsp1
Cxcl5 Usp39 Psmd3 Rab31 Samd5 Fas Adss1 Serpinb9g Srrm3 Jazf1 Pcdhb15 Slc9b2 Rap1b Dnm1l Npc1 Rara Magt1 Erg Neurl1a Hlf Gsto1 Hmga1b Ifi208 Steap1 Rbpms
Igsf3 Acsl4 St3gal1 Atp2a1 Sigirr Lig4 Lims1 Capn11 Stk3 Emp3 Mosmo Swap70 Ankrd42 Cers2 Rex2 Emp1 Serpine1 Slc7a2 Rhobtb3 Cdr2 Sbf2 Tmem123 Prickle2 Slc25a37 Vps50
Grem1 Pdlim4 Plppr2 Il1rap Pcyt2 C7 A530016L24Rik 4921536K21Rik Lsp1 Msantd3 Arl13b Serping1 Zfp991 Batf3 Thada Sfmbt2 Man2a1 Stx6 Serpinb9b Dab2 Lcat Zfp992 Rbms1 Gnai2 Serpinb9f
Angpt2 Odad1 Adm Ldhd Slc35f2 Eif4enif1 Dnajb9 Pnpla6 Cabin1 Gramd1a Rack1 Vgll4 Spon1 Synpo Tfpi2 Pura Zfp990 Adamts2 Prmt1 Acbd5 Pde10a Brsk2 Pcdhgc3 Wfikkn2 Eps8
Pcdhga6 Cyp27b1 Clcf1 Oat Cmtm6 Evl Mpzl1 Zdhhc9 Tgfb2 Cd44 Tns1 Spns3 Prnp Itgb4 Ybx3 Dmrt1 Krt19 Sirpa Kcnk15 Tmem170b Tet3 Mmp15 A2m Hgf Lrba
Rcn1 Zfp984 Osbpl9 Sestd1 Fnip2 Robo3 Slc12a7 Armc9 Shisa5 C1ra Ppp3cc Nrp2 Fbh1 Ifitm3 Pkp4 Atp2a2 Lman1 Smyd2 Stc1 Itm2c Bfar Cbfb Zfp981 Rab27a BC016579
Sod2 Keap1 Elmo1 Cyp19a1 Jmjd1c Notum Map3k11 Taf1d Rpl22l1 Spidr Whr1 Tent4b Gli3 Pih1d2 Sugct Gins4 Smtn Zfp944 Ddr1 Enah Tgif1 Wdfy1 Slc39a4 Yeats2 Ctnnb1
Fstl1 Abl1 Nkx6-3 Ahi1 Etfb Aanat Spred3 Panx1 Pttg1ip Ngly1 Ifitm7 Agap1 Caprin2 Hycc1 C1s2 Elmod3 Pgm3 Ppfia2 Ptpa Mthfd1l Arhgap22 Tgfb1 Calu Rab8b Ifnar2
Fam110b Fam3c Asnsd1 Pea15a Sox10 Gal3st2 Sox30 Ggh Kank4 Cdk5r2 Plscr4 Ppp6r3 Pgs1 Ccdc71l Fgf7 Larp6 Etv3 Serpinb9e Epas1 Pomgnt1 Gal Dpy19l3 Cdc42 Spry1 Dok5
Pum3 Zfp980 Pkd1l2 Cdh11 Olfm1 Igf1 Gfpt2 Nek6 Rnf24 Plscr1l1 Gjb2 Pdlim1

Transcription factor: Glis3 (GLIS family zinc finger 3)
